inflammatory bowel disease
Homo sapiens, Rat Genome Database disease ontology annotations

An intestinal disease characterized by inflammation located in all parts of digestive tract.

Identifier: DOID:0050589
Synonyms: inflammatory bowel diseases
Parent terms: is a gastroenteritis; is a intestinal disease
Child terms with annotated genes: colitis (294); inflammatory bowel disease 17 (1); inflammatory bowel disease 10 (1); inflammatory bowel disease 12 (1); inflammatory bowel disease 19 (1); inflammatory bowel disease 1 (4); inflammatory bowel disease 13 (1); inflammatory bowel disease 14 (1); inflammatory bowel disease 16 (1); inflammatory bowel disease 28 (1); inflammatory bowel disease 25 (1); inflammatory bowel disease 30 (1); inflammatory bowel disease 29 (1); Crohn's disease (137); Inflammatory Bowel Disease 31 (1); Neonatal Inflammatory Skin and Bowel Disease (2); INFLAMMATORY BOWEL DISEASE, IMMUNODEFICIENCY, AND ENCEPHALOPATHY (1)
Further genes annotated only to more specific terms: 331
Evidence codes: EXP inferred from experiment; HDA high-throughput direct assay; IAGP association of genotype and phenotype; IDA direct assay; IEP expression pattern; IMP mutant phenotype; ISO sequence orthology; ISS sequence or structural similarity

Genes annotated directly (75):
- ADAP1 (ArfGAP with dual PH domains 1): EXP from CTD PMID:37156999
- ADIPOQ (adiponectin, C1Q and collagen domain containing): IEP PMID:18849144
- AGER (advanced glycosylation end-product specific receptor): IEP PMID:21939913
- AGT (angiotensinogen): IAGP PMID:20717043
- ALPI (alkaline phosphatase, intestinal): IAGP from ClinVar PMID:25741868; IAGP PMID:29567797
- ANG (angiogenin): IEP PMID:20629092
- ANO6 (anoctamin 6): IAGP PMID:23308121
- APC (APC regulator of Wnt signaling pathway): EXP from CTD PMID:18716850
- APC2 (APC regulator of Wnt signaling pathway 2): EXP from CTD PMID:18716850
- ATG16L1 (autophagy related 16 like 1): EXP from CTD PMID:26192919
- B2M (beta-2-microglobulin): IMP PMID:20015205
- CARD9 (caspase recruitment domain family member 9): EXP from CTD PMID:21983784
- CDH2 (cadherin 2): ISO PMID:7502046
- CNR2 (cannabinoid receptor 2): EXP from CTD PMID:30102254
- CRP (C-reactive protein): IDA PMID:22483567
- CUL2 (cullin 2): EXP from CTD PMID:21983784
- CYBA (cytochrome b-245 alpha chain): IAGP from ClinVar PMID:25741868
- DEFA5 (defensin alpha 5): EXP from CTD PMID:18394979
- ESR2 (estrogen receptor 2): ISO PMID:14500559
- FGF23 (fibroblast growth factor 23): disease progression, IEP PMID:22551310
- GAL3ST2 (galactose-3-O-sulfotransferase 2): IAGP from ClinVar PMID:25147203
- GIT2 (GIT ArfGAP 2): EXP from CTD PMID:37156999
- GSTM1 (glutathione S-transferase mu 1): IAGP PMID:21243434
- GSTT1 (glutathione S-transferase theta 1): IAGP PMID:21243434
- HP (haptoglobin): ISO PMID:16775491
- HPGD (15-hydroxyprostaglandin dehydrogenase): IEP PMID:16195422
- HSPA5 (heat shock protein family A (Hsp70) member 5): IEP PMID:21864296
- HSPA8 (heat shock protein family A (Hsp70) member 8): ISO PMID:21135124
- ICAM1 (intercellular adhesion molecule 1): EXP from CTD PMID:28067908; IAGP PMID:15638228
- IFNG (interferon gamma): treatment, ISO PMID:31062617
- IGF2 (insulin like growth factor 2): ISO PMID:20683203 | disease progression, IEP PMID:12548059
- IGFBP3 (insulin like growth factor binding protein 3): IAGP PMID:15844718
- IKBKB (inhibitor of nuclear factor kappa B kinase subunit beta): treatment, ISO PMID:22018461
- IL10 (interleukin 10): EXP from CTD PMID:23291587; IAGP from ClinVar PMID:17576681; IAGP PMID:27468578; 3 more | treatment, ISO PMID:31062617
- IL18RAP (interleukin 18 receptor accessory protein): EXP from CTD PMID:21983784
- IL19 (interleukin 19): IAGP from ClinVar PMID:25741868
- IL1RN (interleukin 1 receptor antagonist): treatment, IMP PMID:12184521
- IL21R (interleukin 21 receptor): IEP PMID:19322899
- IL23R (interleukin 23 receptor): EXP from CTD PMID:21983784
- IL33 (interleukin 33): severity, IDA PMID:24491821
- IL37 (interleukin 37): IAGP from ClinVar
- IL5 (interleukin 5): susceptibility, ISO PMID:22018693
- IL6 (interleukin 6): EXP from CTD
- INAVA (innate immunity activator): EXP from CTD PMID:21983784
- IRGM (immunity related GTPase M): EXP from CTD PMID:26192919
- ITGA4 (integrin subunit alpha 4): EXP from CTD PMID:28067908
- ITGAL (integrin subunit alpha L): EXP from CTD PMID:28067908
- ITGB8 (integrin subunit beta 8): EXP from CTD PMID:28067908
- KLKB1 (kallikrein B1): ISO PMID:8625762
- LTF (lactotransferrin): IEP PMID:9791051
- MTHFR (methylenetetrahydrofolate reductase): IAGP PMID:17111197
- MUC19 (mucin 19, oligomeric (gene/pseudogene)): EXP from CTD PMID:21983784
- NOD2 (nucleotide binding oligomerization domain containing 2): EXP from CTD PMID:21983784; IAGP from ClinVar PMID:25741868
- NOS2 (nitric oxide synthase 2): ISO PMID:21958875
- NOX1 (NADPH oxidase 1): IAGP from ClinVar PMID:28492532
- NPSR1 (neuropeptide S receptor 1): IAGP PMID:17854592
- PDGFB (platelet derived growth factor subunit B): IEP PMID:11780721
- PLCG2 (phospholipase C gamma 2): EXP from CTD PMID:28067908
- POMC (proopiomelanocortin): ISO PMID:21741932; ISO PMID:9145424
- PTGS2 (prostaglandin-endoperoxide synthase 2): EXP from CTD PMID:11820457
- PTPN22 (protein tyrosine phosphatase non-receptor type 22): EXP from CTD PMID:21983784
- RASSF1 (Ras association domain family member 1): EXP from CTD PMID:24146755
- SEMA3E (semaphorin 3E): IAGP from ClinVar PMID:25741868
- SFRP1 (secreted frizzled related protein 1): EXP from CTD PMID:18716850
- SFRP2 (secreted frizzled related protein 2): EXP from CTD PMID:18716850
- SLAMF8 (SLAM family member 8): EXP from CTD PMID:28067908
- SLC11A1 (solute carrier family 11 member 1): EXP from CTD PMID:16597321; IAGP PMID:16059695; IAGP PMID:21128323
- TGFB1 (transforming growth factor beta 1): EXP from CTD PMID:29483653 | treatment, IDA PMID:28891831
- THEMIS (thymocyte selection associated): ISO PMID:22275874
- TNF (tumor necrosis factor): EXP from CTD PMID:15086448; ISS from MouseDO | treatment, ISO PMID:12184521
- TNFSF15 (TNF superfamily member 15): EXP from CTD PMID:26192919
- TP73 (tumor protein p73): exacerbates, HDA PMID:32456486
- TPMT (thiopurine S-methyltransferase): treatment, IEP PMID:17026564
- VEGFA (vascular endothelial growth factor A): disease progression, IEP PMID:23642997
- VNN1 (vanin 1): EXP from CTD PMID:17145956

Genes annotated directly: ISS from MouseDO (10):
- IL2RA (interleukin 2 receptor subunit alpha)
- MAP3K7 (mitogen-activated protein kinase kinase kinase 7)
- XBP1 (X-box binding protein 1)
- ST6GALNAC1 (ST6 N-acetylgalactosaminide alpha-2,6-sialyltransferase 1)
- STAT3 (signal transducer and activator of transcription 3)
- NFIL3 (nuclear factor, interleukin 3 regulated)
- CD40LG (CD40 ligand)
- IL2 (interleukin 2)
- MUC2 (mucin 2, oligomeric mucus/gel-forming)
- RUNX3 (RUNX family transcription factor 3)

Shown not to apply (1):
- IL10 : no association, IAGP PMID:27468578
